HOYERAAL-HREIDARSSON SYNDROME
Homo sapiens, Enrichr library DisGeNET

Set type: genes associated with a disease
Resource: https://www.disgenet.org

Genes (11):
PARN TERT DCLRE1B DKC1 MTG1 RTEL1 GLUD1 ACD TPP1 GALNT3 TINF2
